# FOXS1 (forkhead box S1)

Organism: Homo sapiens
Source: ChEA3 tissue library, lung
Content: genes co-expressed with the factor in samples of this tissue

Co-expressed genes (300):
NUP210P3, BCRP1, GPAA1P1, CLDN34, CYP4A26P, OR8T1P, RP11-481L19.3, GRIFIN, AC131097.4, RP11-672F9.1, RP11-84A14.6, DEFB109B, GPR79P, RP11-402G3.5, RP11-131M6.1, RP11-481L19.2, RP11-741G21.1, OR10AB1P, RP13-228J13.10, FXYD6-FXYD2, RP13-210D15.4, MED28P8, OR6U2P, XX-FW81066F1.2, AC007272.3,
CTC-312O10.2, HCG22, OR2A42, OR5BK1P, RP11-508N22.9, RP11-848G14.2, CTC-250P20.2, AC055876.1, MRPL35P3, OR5E1P, TRIM26BP, RP1-172H20.4, CTD-2285G11.1, CCL27, AC073464.7, NIPA2P1, RP11-403I13.4, REG3G, FAM25BP, LGALS9DP, BMS1P3, IFITM4P, BMS1P21, RP11-586K12.13, RP11-403I13.9,
BP-2171C21.2, RP11-303G3.6, SPINK7, RP11-690I21.3, OR5BA1P, AC004381.8, OR5BT1P, FAM74A3, FAM25A, OR52H2P, ENPP7P7, FAM238A, RP11-15B24.3, RP5-937E21.8, RP11-727A23.8, RP11-477J21.2, OR7E101P, AC005779.2, OR2A1, ENPP7P5, KRT18P60, PTP4A1P6, SIGLEC22P, RP11-613H2.1, RP3-511B24.5,
GS1-124K5.8, AL450992.6, RP13-210D15.9, PFN1P4, CCDC196, RP11-113C12.4, RP11-1281K21.2, RPL23AP34, AC009120.3, PGBD4P3, RP11-403P17.5, AC007283.4, RHOXF1P1, ACSM5P1, AGAP13P, ETDB, OR52V1P, PLGLA, CSPG4P5, OOSP1, OR6E1P, RP11-166N6.3, COX7BP2, RP11-644F5.15, RP11-346J10.2,
PDZK1P1, C14orf180, GOLGA8M, RP11-192N10.2, RP11-106M3.2, RP11-100G15.12, SPATA20P1, AC090774.2, BMS1P7, AQP2, RP13-644M16.4, RP11-231C14.6, RP11-506K19.1, LAP3, KIAA0040, CYP2G1P, TSSK2, KRT8P47, RP11-382B18.5, RP11-23J9.7, AC073135.8, CICP6, RP11-368M16.7, AC010642.2, RP11-141C7.2,
LINC02881, AC093063.2, RNF186, RP11-266K4.1, RP11-157L3.6, RP11-343C2.7, PPP1R2P4, AC018804.6, DPPA2P4, RP11-343C2.9, RP11-402G3.3, RP11-605P22.1, FAM151A, CTD-2649C14.1, RP11-322N21.2, RP11-182J1.14, RP5-1173I20.1, YTHDF3, OR56B4, IGHE, CDRT15, UGT2B10, RP11-645C24.4, DPYS, AC213203.1,
RP4-665N4.4, ENPP7P4, RP11-274B21.13, TUBA3E, RP11-369J21.13, GPR146, RSU1P3, HMGN2P28, SMIM10L2B, DPPA2P3, RP11-702H23.2, LY6L, KRTAP5-2, RP11-752G15.4, PCBP2P1, RP11-346M5.1, TSSK1B, VENTXP6, ANKRD62P1, MYH7, RP11-986G18.3, RP11-23J9.6, PLGLB2, TDH, RP11-505K9.4,
PFN1P3, RP11-123K3.4, ADAM21, PDE4DIPP4, MBL3P, CLCP1, RP11-686G8.1, DEFB109A, RP11-551L14.8, ULK4P2, ZNF512, RP11-184J23.2, PFN1P6, ACKR5, RP11-576N17.3, RP11-1305N21.3, AL365273.1, RP11-440I14.4, C5orf67, CYP4F25P, VPS11, RP11-1280N14.3, RP11-474N8.9, CTD-2313N18.7, IMPA1P1,
RPS21P4, RPL23AP51, AC114737.3, PFN1P8, AC243587.1, HMGN2P5, AC007875.2, GKN3P, NCAPGP2, UGT2B17, ZNF705A, WASHC2FP, RP11-340E6.1, CSPG4P13, RP11-795F19.5, AC005041.11, AP005242.1, MRPS6P2, CR848007.2, HMGN2P38, DEFB109D, RNASE2, HCG27, AC027682.1, REP15,
PCBP2, AC018735.1, NUTF2P3, RP11-322E11.6, AC007389.1, RP11-250H24.2, SNX18P26, CADM3, IRF5P1, RP11-192I24.1, RP11-342A23.1, OR56A7P, AC023908.1, CDRT15P1, HMGN2P35, RP11-392E22.5, CLEC19A, BTNL10P, RP4-614O4.11, RP11-404P21.9, RP11-74M13.5, TNNI3K, UBE2Q2P11, TMED6, ZDHHC4P1,
TRGV1, ANKRD20A17P, CTC-527H23.1, CTD-2547E10.6, RP11-213G2.1, CTB-161M19.2, AC144568.4, RNASE3, RNF2P1, ADH1A, RP11-50E11.2, ULK4P1, OR2A4, HSD3BP5, CYP4F60P, CELF6, GCSHP3, PPIEL, RBBP4P2, BMS1P4, ENDOU, CH17-385C13.2, CSNK2A3, TAS2R12P, AC005822.1,
PPP1R9B, SULT1A3, TMED11P, RP11-248C1.3, PGAM2, CDX1, GLUD1P6, RAB44, ANKRD18CP, RP11-360D2.1, RP11-697N18.3, ULK4P3, SAPCD1, ENPP7P1, HMGB3P20, CASP1P2, BPIFA4P, ZFP92, ACMSD, SMURF2P1, RP13-33H18.1, HMGN2P15, FAM91A3P, AC010547.9, PRR13P1
